Organism: Homo sapiens
Source: Enrichr library Rare Diseases AutoRIF ARCHS4 Predictions
Set type: genes associated with a disease
Resource: https://amp.pharm.mssm.edu/geneshot/

Genes (200):
MRPL37, ACTN2, MIF, COX6A2, CKMT2, PSMG1, ADRM1, POLD2, MRPS7, SDHB, CHCHD4, NDUFV2, GAMT, MRPL15, ETFA, NME2, CYCS, MRPS24, LSM3, LDHD, MDH1, SPR, AURKAIP1, PRDX4, TK1,
PSMA4, STOML2, SNRPC, MRPS22, ENO3, UBE2L3, PHB1, SRL, EIF3K, ATP5PB, MRPL11, MRPL17, NOP16, ATP5F1B, AIFM1, SNRPB, TOMM5, DHRS7C, NDUFC2, NDUFS8, COX14, HINT1, COX5A, PHYH, MRPL13,
PRDX1, ADK, CISD1, ALDOA, AK2, ASB10, MRPL47, TRDN, CDC45, ECH1, MYPN, LDB3, PSMB3, HADHB, UQCRFS1, TECR, BANF1, PRDX6, MB, PSMD8, COX4I1, SNU13, PRDX3, ACAT1, ACO2,
TMEM14C, TRIM54, COQ9, SF3B6, SOD1, MRPS10, CCT7, SLC25A11, NDUFA8, TXN, PARK7, MRPL14, NDUFB6, COPS6, LRRC14B, SLC25A4, MRPL36, TNNC1, COQ8A, PSMA2, LRRC39, PDHA1, MYOM1, PSMA7, HJV,
YIF1A, GOT1, STBD1, CKM, UFD1, NAXE, HAX1, CMBL, TIMM13, MTCH2, ATP5PO, SLC25A5, PSMB7, UQCRQ, CYC1, CSNK2B, PSMB6, COX5B, NME1, ECHS1, DLD, NDUFAB1, COA4, PSMA1, PGAM2,
UQCRC1, KLHL38, NDUFB9, ANXA7, TMEM14B, UQCRH, COX6B1, ACY1, PSMB1, ECI2, TCAP, GOT2, C10orf71, UQCRC2, PSMA5, ATP5MG, EBNA1BP2, PACSIN3, CCT3, FITM1, VDAC2, SNRPD3, C1QBP, MRPL12, LMOD2,
CCT5, NDUFV1, MRPL21, AIMP2, RUVBL2, MYL3, PERM1, MRPS34, STRA13, TOMM6, CSRP3, MRPL2, ATP5PF, HSD17B10, HSDL2, EIF3I, NRAP, MRPS15, HIBADH, GSTO1, CIAO2A, NDUFS6, MRPL51, EIF6, ATP5MC1,
MDH2, SMCO1, PSMC2, PGM1, BUD23, TUFM, PSMB2, BCAP31, MICOS10, COX8A, VDAC1, GHITM, ATP5F1C, MRPL40, COX6A1, MYOM2, RAD23A, DDT, RAN, PPIA, TIMM23, MRPL24, CNBP, NAA10, CHCHD2

Set: Mitochondrial complex II deficiency
